ZNF195 (zinc finger protein 195)
Homo sapiens, ChEA3 tissue library, adipose

Content: genes co-expressed with the factor in samples of this tissue

Co-expressed genes (300):
VEZT ZNF189 QRSL1 GTPBP10 CMTR2 ZNF117 ZNF181 ZNF776 ZMYM5 THAP6 GCFC2 NUP42 DDX55 INTS2 UBE4A KATNBL1 ZNF639 ATMIN ATE1 PDCD6IP APPBP2 FBXO28 GPR180 CCNT1 TSNAX
FERRY3 POLK ZNF626 XPO4 MTPAP SMU1 PUS10 USP33 MYNN ATF2 ATR NGLY1 ATP6V1C1 MTRF1 RBAK GUF1 USO1 RAB33B MPHOSPH9 ACAP2 GRPEL2 ZNF41 RNF170 CACUL1 LMBRD2
TMED5 TRAPPC13 YIPF6 SEPSECS FASTKD2 TFAM PIK3CA BAG5 RANBP6 PEX1 C2orf69 TRIM23 LYRM7 PDIK1L CDC27 STAM2 GEN1 THUMPD1 ZHX1 MFSD8 SLC30A6 OPA1 ABCD3 NBN ARHGAP12
ZBTB11 ITCH AKAP10 ARL6IP1 CUL5 ZNF680 ZNF17 SENP6 PGGT1B ZDHHC21 TAPT1 DTWD2 SLC30A9 ZNF684 ZBTB24 HCFC2 YTHDC2 SLC35A5 ZNF780B SPATA7 DNAJC24 TUBGCP5 ZNF75D UHMK1 SHLD2
STAU2 TYW5 KIF21A FOXN2 NDUFAF7 SCAI PIK3C2A TAF9B SCRN3 IBTK ZNF138 ZNF24 TAF2 TTC21B TOMM70 DCAF17 PTAR1 NAA25 CEPT1 LZIC NUP54 HSDL2 OSGEPL1 ZNF542P MIS12
ZMYM6 PTPN4 TCAIM SAXO6 ZNF260 KPNA1 ZNF613 PTCD3 FAM217B USP38 ADAT2 AASDH ZNF180 DICER1 SNX14 ZNF136 SLC25A46 ODR4 YES1 QTMAN USP47 OTUD6B LTN1 ZNF644 PKN2
HELQ ZNF354A TBK1 TCEANC ZNF350 FYTTD1 ZNF770 ALG6 ZNF879 TRMT11 ZNF615 DMXL1 MICU2 ZFP28 MTREX TXLNG CBR4 SKIC3 KRIT1 AGTPBP1 ZNF799 ZBTB6 SPAST ZC3H15 TMEM161B
TRMT13 LARP1B FPGT NCOA4 CASD1 ZNF92 UBR3 WASHC4 TARS3 PPP4R2 TRIM24 SMARCAD1 ABRAXAS2 NAA30 DENND1B BRAP GFM1 STYX CYP2R1 RB1CC1 ZNF614 ZNF84 ABHD10 RBM45 PDS5A
DIS3 CCSER2 FASTKD1 EEF1AKMT2 SLC25A40 ZNF549 DCP2 ARFGEF2 ZNF12 ZNF235 MAPK8 UTP15 EHBP1 ZNF708 UBQLN1 TMEM106B COA1 LRRC58 SCP2 HEATR5B ZMYM1 CCT6A3P SRFBP1 PPM1D NR2C1
MED7 RMP64 MIA3 ZNF597 REST POLR3F TMED8 RBBP9 ZNF616 TBC1D23 DZIP3 TTC33 CCNT2 RP11-33B1.1 HBS1L TBL1XR1 TRMT5 PCGF6 MIB1 CPNE8 DCUN1D4 ZC3H11A VPS50 HAUS6 LIG4
ELP1 URI1 FHIP2A ZNF280C HLTF ARL5A ARMC8 DOCK11 PHF20L1 TADA2A MAP3K2 COIL CEP78 FAM133B ACER3 THAP9 NKAPD1 PRPF40A ZFYVE16 LRRC34 USPL1 ZNF440 PPP6R3 MIER3 CEP44
MTIF2 ZFR TOGARAM1 ARB2A SMAD5 WDR5B LRRC40 CLCC1 ZNF433 PMS1 ZNF606 USP25 ZNF197 LRPPRC DDX59 USP45 ZNF441 SLC16A7 FNIP1 SECISBP2L COX15 MBTD1 RNF138 AVL9 TIGD7
